# P0

Organism: Caenorhabditis elegans
Source: Alliance of Genome Resources curated wild-type expression

Single cell zygote

Genes expressed here (30):
- par-3 (PDZ domain-containing protein;Partitioning defective protein 3): (Nematoda Life Stage, immunohistochemistry) PMID:8521491
- nos-2 (Nanos-type domain-containing protein): (Nematoda Life Stage, immunohistochemistry) PMID:10518502
- mex-3 (Growth-regulating factor;K Homology domain-containing protein): (Nematoda Life Stage, immunohistochemistry) PMID:8861905
- gpa-16 (Guanine nucleotide-binding protein alpha-16 subunit): (1-cell embryo Ce, immunohistochemistry) PMID:16162648; (Nematoda Life Stage, RNA in situ) PMID:12702662
- mbk-2 (Dual specificity tyrosine-phosphorylation-regulated kinase mbk-2): (Nematoda Life Stage, in situ reporter) PMID:17042944
- plp-1 (Transcriptional activator plp-1): (Nematoda Life Stage, immunohistochemistry) PMID:19084000
- era-1 (Embryonic mRna (mRNA) Anterior): (Nematoda Life Stage, RNA in situ) PMID:25821955
- mex-1 (C3H1-type domain-containing protein): (Nematoda Life Stage, RNA in situ) PMID:9043088; (Nematoda Life Stage, immunohistochemistry) PMID:9043088
- scc-1 (Sister chromatid cohesion protein 1): (Nematoda Life Stage, immunohistochemistry) PMID:12808038
- mrg-1 (Mortality factor related protein 1): (Nematoda Life Stage, immunohistochemistry) PMID:17215300
- wrm-1 (Armadillo repeat-containing protein wrm-1): (Nematoda Life Stage, in situ reporter) PMID:16077004
- oma-1 (CCCH-type zinc finger protein oma-1): (Nematoda Life Stage, in situ reporter) PMID:12781695; (Nematoda Life Stage, immunohistochemistry) PMID:11702779; 1 more
- spn-4 (RRM domain-containing protein): (Nematoda Life Stage, RNA in situ) PMID:12702662; (Nematoda Life Stage, immunohistochemistry) PMID:12702662
- par-2 (RING-type domain-containing protein): (Nematoda Life Stage, immunohistochemistry) PMID:8898221
- skn-1 (BZIP domain-containing protein;Protein skinhead-1): (Nematoda Life Stage, immunohistochemistry) PMID:8348611
- ooc-3 (Chloride channel CLIC-like protein 1): (Nematoda Life Stage, immunohistochemistry) PMID:10769231
- gld-1 (Female germline-specific tumor suppressor gld-1): (Nematoda Life Stage, RNA in situ) PMID:8948583
- ooc-5 (Torsin-like protein): (Nematoda Life Stage, immunohistochemistry) PMID:11714689
- par-6 (Partitioning defective protein 6): (Nematoda Life Stage, immunohistochemistry) PMID:9834192
- mip-1 (HTH OST-type domain-containing protein): (Nematoda Life Stage, expression assay) PMID:34223818
- pal-1 (Homeobox protein pal-1): (Nematoda Life Stage, RNA in situ) PMID:8861906
- oma-2 (CCCH-type zinc finger protein oma-2): (Nematoda Life Stage, immunohistochemistry) PMID:11702779; (Nematoda Life Stage, immunohistochemistry) PMID:12781695
- mes-3 (Polycomb protein mes-3): (Nematoda Life Stage, immunohistochemistry) PMID:11729149
- apx-1 (Anterior pharynx in excess protein 1;Delta-like protein;EGF-like domain-containing protein): (Nematoda Life Stage, RNA in situ) PMID:8674418
- sun-1 (Sun domain-containing protein 1): (Nematoda Life Stage, immunohistochemistry) PMID:15100407
- pie-1 (Pharynx and intestine in excess protein 1): (Nematoda Life Stage, in situ reporter) PMID:10983990; (Nematoda Life Stage, immunohistochemistry) PMID:8751440; 1 more
- mip-2 (HTH OST-type domain-containing protein): (Nematoda Life Stage, expression assay) PMID:34223818
- dnc-1 (Dynactin subunit 1;Dynein associated protein domain-containing protein): (Nematoda Life Stage, immunohistochemistry) PMID:9778526
- klp-16 (Kinesin motor domain-containing protein): (Nematoda Life Stage, RNA in situ) PMID:10722848
- par-1 (Serine/threonine-protein kinase par-1): (Nematoda Life Stage, immunohistochemistry) PMID:7758115

Identifier: WBbt:0004422
Parent terms: is a germline blastomere
